MP_GASTROINTESTINAL_ULCER
Mus musculus, MSigDB 2026.2.Mm, Mammalian Phenotype Ontology

any lesion on the mucosal surface of the gastrointestinal tract, usually produced by the sloughing of inflammatory necrotic tissue

Exact source: MP:0003300

Members (31):
Abcb1a, B3gnt6, Cftr, Cgn, Cyld, Fads2, Fpr2, Gnai2, Gpa33, Il2, Il6st, Kit, Kitl, Ltbp4, Misp, Mmp7, Muc13, Muc2, Nfil3, Nlrp6, Pglyrp1, Pglyrp2, Pglyrp3, Pglyrp4, Pkhd1,
Plg, Rc3h1, Sox2, Tgfb1, Trp53, Vdr
